Organism: Homo sapiens
Source: Enrichr library Orphanet Augmented 2021
Set type: genes associated with a disease
Resource: http://www.orphadata.org/

Genes (101):
ACTL6B ADGRA1 APLP1 ASTN1 ATP1A3 ATP2B3 ATP6V1G2 BRSK1 BSN CA10 CACNA1B CALY CAMKV CASKIN1 CCDC177 CDH22 CDK5R2 CELF3 CELF5 CHD5 CLVS2 CNTN2 CNTNAP4 CPLX2 CRHR1
CSPG5 ELAVL3 ELAVL4 FAM163B FSTL5 GABRG1 GABRG2 GAD2 GAP43 GNG3 GRIA2 GRIN1 HAPLN2 HPCA HRH3 HTR5A JPH3 KCNC1 KCNJ9 KCNK9 KCNQ2 KIF1A KIF5A LY6H MAPK8IP2
MAPT MAST1 MMD2 MYT1 NCAN NEUROD6 NGB NOL4 NRXN2 NSG2 NXPH1 OLFM3 PAK5 PSD2 RAB3A RALYL RGS8 RIT2 SCRT1 SEPTIN3 SHISA7 SLC12A5 SLC17A6 SLC32A1 SLC8A2
SLITRK1 SMIM45 SNAP25 SNAP91 SNCB SPTBN4 ST8SIA3 STMN4 STXBP5L SYP SYT3 SYT4 TAGLN3 TCEAL6 TMEM151A TMEM151B TMEM179 TMEM59L TTBK1 TTC9B TUBB4A UNC13A VSTM2B VWA5B2 ZCCHC12
ZDHHC22

Gene list: Intellectual disability, Birk-Barel type ORPHA:166108
